Organism: Rattus norvegicus
Source: Gene Ontology annotations
Aspect: biological process
Evidence codes: IMP mutant phenotype; ISO sequence orthology

Genes annotated directly (2):
- Ubr3 (ubiquitin protein ligase E3 component n-recognin 3): acts upstream of or within, ISO | involved in, ISO
- Oxtr (oxytocin receptor): involved in, IMP PMID:19106214

Genes annotated directly: acts upstream of or within, ISO (15):
- Aplp2 (amyloid beta precursor like protein 2)
- App (amyloid beta precursor protein)
- Cntfr (ciliary neurotrophic factor receptor)
- Dach1 (dachshund family transcription factor 1)
- Derl2 (derlin 2)
- Gls (glutaminase)
- Grin1 (glutamate ionotropic receptor NMDA type subunit 1)
- Grin2b (glutamate ionotropic receptor NMDA type subunit 2B)
- Hand2 (heart and neural crest derivatives expressed 2)
- Helt (helt bHLH transcription factor)
- Pex13 (peroxisomal biogenesis factor 13)
- Phf21a (PHD finger protein 21A)
- Pou4f1 (POU class 4 homeobox 1)
- Ube2q1 (ubiquitin conjugating enzyme E2 Q1)
- Unc79 (unc-79 subunit of NALCN channel complex)

GO term: suckling behavior
Specific behavior of a newborn or infant mammal that results in the derivation of nourishment from the breast.
Identifier: GO:0001967
Synonyms: nursing behavior
Parent terms: is a feeding behavior
